Organism: Xenopus tropicalis
Source: Gene Ontology annotations
Aspect: biological process
Evidence codes: IBA biological aspect of ancestor

Genes annotated directly (1):
- casq1 (calsequestrin 1): involved in, IBA

GO term: regulation of skeletal muscle contraction by regulation of release of sequestered calcium ion
Any process that modulates the frequency, rate or extent of skeletal muscle contraction via the regulation of the release of sequestered calcium ion by sarcoplasmic reticulum into cytosol. The sarcoplasmic reticulum is the endoplasmic reticulum of striated muscle, specialised for the sequestration of calcium ions that are released upon receipt of a signal relayed by the T tubules from the neuromuscular junction.
Identifier: GO:0014809
Parent terms: is a regulation of release of sequestered calcium ion into cytosol by sarcoplasmic reticulum; is a regulation of skeletal muscle contraction by calcium ion signaling
